ZNF770 (zinc finger protein 770)
Homo sapiens, ChEA3 tissue library, urinary

Content: genes co-expressed with the factor in samples of this tissue

Co-expressed genes (300):
FEM1B, SMAD5, PANK3, ARL5B, ARPP19, RAP2A, FAM169A, DCP2, ABHD13, RBAK, ZIK1, CNOT7, N4BP2, SLC39A10, ELMOD2, ZBTB10, THAP12, OPCML, ZNF214, ZNF260, JADE3, ZNF12, RCBTB1, MSANTD4, SIKE1,
FZD3, ZNF138, TMEM167A, POLR2M, PPP4R2, FLRT3, RAB11FIP2, UTP14C, SPAST, NUDT21, BLOC1S5, AQR, SMARCAD1, LAMA1, UNC5D, EIF3M, PCDHA6, KIRREL2, HSDL1, HOOK1, MSANTD3-TMEFF1, SESN3, SOCS6, BBS10, MARCHF7,
ZNF726, SINHCAF, SOCS4, RP11-420K14.1, CMTR2, GXYLT1, SEMA3D, ATMIN, C5orf24, ZBTB34, SMAD4, TRIM24, ATXN7L3B, KBTBD7, KLHDC10, PCSK1, PLEKHA8, MRPS30, KIAA1143, MTX3, EIF4B, ZNF614, ZNF254, EXOC5, JAG1,
AGPAT5, ZNF649, TRMT5, ZBTB44, SMARCA1, CEP57, ZNF181, PLAG1, PTAR1, CFAP97, BNIP2, RMND5A, TIA1, ZNF197, ARL5A, EIF3E, CCNG1, RPL17, ARB2A, KIAA1586, OLFM3, ZNF616, IL17RD, IMPACT, KLHL1,
CAAP1, UBTD2, CLEC18B, ZNF84, CGGBP1, ZBTB26, ZFP62, ZNF354C, PIK3C2A, POLI, QSER1, INPP5F, RBM27, RANBP6, ZC3H11A, OSBPL8, FAM217B, ALG10B, RBM12, ZNF518B, ZSCAN29, ZNF92, USP46, KRR1, LANCL1,
GUCY1B1, CCNJ, MIB1, STK38L, GOPC, RNMT, GPBP1, GRIN2A, ZNF286A, CASD1, H2AZ2, ZNF354A, PYGO1, KDM5B, TMEM184C, TMTC3, NFYB, LDAH, IGSF1, FRAS1, CHML, UBE2W, DOK6, UBE2G1, REST,
PNMA8A, EFHC2, MAP3K1, CCNT1, MIER3, SPIN1, TMED10, PTPN13, ZNF134, TERF1P5, MBTD1, UBXN2B, SSTR3, SAMTOR, THNSL1, RAD21, ZBTB5, STAU2, NEDD1, ADGRL2, ATF7IP, YOD1, DICER1, PCMTD2, EXTL2,
MYEF2, CD24, ARMC3, MEX3C, C1GALT1, RBM12B, KMT5B, CTPS2, G3BP1, PURB, ZNF146, PAFAH1B1, HMGCR, TMEM170B, KLHL7, PRKCI, LGALSL, PLCH1, RP11-350D17.3, EIF2AK4, ACVR2B, ZNF678, SCYL2, AGGF1, MAPK6,
PHF6, TNKS, C6orf118, SMIM13, ZNF300, ZNF730, ANKRD49, GDF11, MBLAC2, PPP4R3A, HSBP1, PWWP2A, DCPH1, CUL5, ZFYVE16, DPY19L3, ANKRD46, GABRA5, FASTKD2, NLN, TCF12, ZNF680P1, RP11-366M4.14, NEBL, ZNF33A,
RPS7P12, RCN2, FANCF, AMMECR1, PRRC1, FANCD2P2, ZNF195, ETAA1, CTC-303L1.1, CPNE3, AASDH, TCAF1, EML4, PDZD8, CTDSPL2, HNRNPA1P32, CTC-463N11.1, RP11-15P13.1, RP11-507K13.4, EPHA4, SMARCE1, QRSL1P2, ATAD1, ZNF776, RP11-436P7.2,
LPAR4, CCNB1IP1, YME1L1P1, ZZZ3, USP51, PPP1R9A, RP11-566F5.2, BLOC1S5-TXNDC5, RP11-124D9.1, CADM1, ZNF644, RFX3, LIN28B, SCUBE3, RP11-170L3.5, ZNF253, AC136352.2, RPL7P21, MTMR9, OR7E163P, RP11-160C18.5, ARHGAP19, CTC-535M15.1, ZNF519P3, RPS3A,
KB-67B5.12, RPL7AP71, KLHL9, NUP50, KLHL23, WBP1LP8, COMMD2, ATP5F1A, CARMIL1, SMAD9, SLC25A36, CH507-210P18.3, AC019129.1, C18orf63, NUCKS1, TMEM14DP, CARNMT1, ZMYM1, SLC25A38P1, RP1-212G6.4, UFL1, MTF2, FGFR3P6, ZBED8L, RO60
